Organism: Homo sapiens
Source: Harmonizome dataset GO Biological Process Annotations 2025
Set type: biological process
Association: gene-biological process associations from curated gene annotations
Measurement: association by literature curation

Genes (9):
ARL8B, ATP13A2, CLN3, PIP4K2A, PIP4K2B, PLEKHM1, RUBCNL, TOM1, VPS39

Gene list: autophagosome-lysosome fusion
Link: http://amigo.geneontology.org/amigo/term/GO:0061909
